blast cell
Homo sapiens, Harmonizome dataset TISSUES Curated Tissue Protein Expression Evidence Scores

In the monophyletic theory, the least differentiated, totipotential blood cell without commitment as to its particular series, from which all blood cells are derived, preceding a stem cell. (BRENDA Tissue and Enzyme Source Ontology, BTO_0000125)

Set type: tissue
Association: protein-tissue associations by integrating evidence from manual literature curation
Measurement: association by literature curation

Genes (698):
ABCA10, ABCA6, ABCA7, ABCA9, ABCF1, ABHD16A, ABI1, ABLIM1, ABLIM3, ACBD3, ACHE, ACLY, ACP5, ACSS2, ACTB, ACTG1, ACTN1, ADAM10, ADAM17, ADCY6, ADD1, ADD2, ADD3, ADPRM, ADRA2A,
AGFG1, AHSG, ALAD, ALB, ALDH1A1, ALDOA, ALG13, AMPD2, ANK1, ANKIB1, ANKRD12, ANKS1A, ANXA3, AP1M1, AP3B1, AP3D1, APOA1, APOBEC3C, APOBEC3G, APP, APRT, ARG1, ARG2, ARHGAP1, ARHGAP35,
ARHGAP6, ARHGEF12, ARHGEF2, ARIH1, ARL6IP5, ARPC1A, ARPC2, ARPC3, ARPC5, ASAH1, ASAP1, ASAP2, ATL1, ATP10D, ATP2A3, ATP2B1, ATP2B4, ATP5PO, ATP6V0D1, ATP6V1C1, ATP6V1E1, ATP8A1, AUP1, BAG6, BANP,
BBS1, BCKDHA, BCR, BLVRB, BMI1, BNIP2, BOLA2, BOLA2B, BTK, C1QA, C1QC, C3, C9, CALU, CAMK1, CANX, CAP1, CAPN2, CAPZA2, CAPZB, CARD9, CARHSP1, CASS4, CAT, CAVIN2,
CCDC6, CCL17, CCL22, CCL23, CCL24, CCNY, CCR1, CCR3, CCR5, CCRL2, CCT2, CCT4, CCT6A, CD109, CD14, CD151, CD226, CD27, CD2AP, CD300E, CD300LD, CD36, CD44, CD47, CD58,
CD63, CD68, CD9, CDC42EP1, CDKN2D, CDS2, CEACAM1, CERS2, CES1, CFL1, CGN, CHIT1, CHMP2A, CISD1, CLASP1, CLEC10A, CLEC17A, CLEC4D, CLIC4, CLIP1, CLIP2, CLPTM1, CLTC, CLU, CMPK1,
CMTM6, CNN2, COASY, COG3, COG5, COPB2, COPS3, COTL1, COXFA4L3, CPA6, CSNK1D, CSNK1E, CSNK2A1, CTIF, CTPS1, CTSA, CTSD, CTSE, CTSG, CTSK, CTSS, CTTN, CXCL1, CXCL11, CXCL3,
CXCL5, CXCL9, CXCR4, CYB5A, CYB5R1, CYB5R3, CYSLTR1, DAD1, DAZAP2, DBI, DBN1, DBNL, DCSTAMP, DCTN2, DCXR, DDT, DDTL, DDX18, DIAPH1, DMTN, DNAJC5, DNM1, DNM1L, DOCK10, DOK1,
DOK3, DSTN, DTD1, DUSP22, DUSP7, DYNLRB1, EBAG9, ECE1, ECH1, EEF1G, EHD1, EHD3, EIF2B5, EIF2S3, EIF3D, EIF4EBP1, EIF4ENIF1, EIF4G1, EIF4G2, EIF4G3, EIF4H, EIF5B, EMD, EMILIN1, EMILIN2,
ENDOD1, EPB41, EPB42, EPS15, ERBIN, ERO1B, ERP44, ESYT1, ETF1, EXOC1, F11R, F5, FAAH, FARSA, FBP1, FBXL20, FCAR, FCER1G, FERMT3, FGA, FGB, FGD3, FGG, FHL1, FHOD1,
FKBP1A, FLII, FLNA, FLNC, FPR2, FRMD4B, FUOM, FYB1, FYN, G6PD, GAPDH, GAS2L1, GATA1, GATB, GBF1, GFUS, GIT1, GLB1, GLDC, GLO1, GMIP, GNG5, GP1BA, GP1BB, GP5,
GP6, GP9, GPD1, GPD2, GPR171, GRAP2, GRK2, GSN, GSR, GSTP1, HADHB, HBA1, HBA2, HBEGF, HCAR2, HDGF, HHEX, HINT1, HLA-A, HPGDS, HPS4, HPSE, HSP90AA1, HSP90AB1, HSP90B1,
HSPB1, HSPD1, HSPE1, HTR2A, HTT, HUWE1, HYOU1, IFI35, IFNAR2, IFT81, IL1B, IL36B, IL6ST, IPO7, IQGAP2, IRF8, IRS2, ISL1, ITGA2, ITGA6, ITGB3, ITPKB, IVD, JOSD2, JPT1,
KALRN, KIF13B, KRT1, KRT12, KSR1, LANCL1, LASP1, LAT, LCP2, LGALS1, LILRA3, LILRA6, LILRB2, LILRB4, LIMA1, LIMS1, LITAF, LMAN1, LPIN2, LRMDA, LSM14A, LSM3, LTBP1, LTC4S, LY6E,
LY6G6D, LY6G6F, LY86, LYN, LYPLAL1, M1AP, MAGED2, MAGOHB, MANF, MAP1B, MAP2K2, MAP3K11, MAP3K2, MAP3K5, MAP3K7, MAP4, MAP4K3, MAP4K4, MAPK1, MAPK13, MAPK14, MAPRE2, MARK2, MARK3, MATK,
MAVS, ME2, MED15, MICALL2, MIF, MINK1, MLC1, MMP12, MMRN1, MOB1A, MPIG6B, MPP1, MRPS21, MRPS35, MSN, MT1E, MT1H, MTDH, MTHFD1, MTSS1, MYCBP, MYH9, MYLK, MYO18A, MYO18B,
MYO9B, NAGK, NAPA, NCAPG, NCK1, NCK2, NCKIPSD, NDUFA11, NEK2, NEU1, NFKBIA, NFKBIL1, NFKBIZ, NHERF1, NIF3L1, NOS3, NPHS1, NPLOC4, NRBP1, NSFL1C, OAS3, OASL, OSBP, OSBPL3, OSCAR,
OSTF1, P2RX1, P2RY1, P4HB, PAK2, PARG, PCDHA2, PCDHB16, PCMT1, PDAP1, PDCD10, PDCD5, PDE3A, PDE4A, PDE4D, PDHA1, PDIA3, PDLIM1, PDLIM5, PDLIM7, PEAR1, PELO, PFKL, PGK1, PGM2,
PGRMC1, PIK3C2B, PKM, PLA2G4A, PLA2G4C, PLGRKT, PLOD2, PLSCR1, PNP, POGLUT1, PPA2, PPBP, PPCDC, PPIA, PPID, PPME1, PPP1CA, PPP1CB, PPP1R12A, PPP1R14A, PPP1R2, PRCC, PRDX2, PRDX6, PRG4,
PRKAA1, PRKAB1, PRKAR1A, PRKAR2A, PRKCA, PRKCB, PRKCD, PRKCSH, PRMT5, PRR4, PRRC2A, PSEN1, PSENEN, PSMC2, PSMD11, PSMD12, PSMD5, PSMG2, PTDSS2, PTGES3, PTGS1, PTK2B, PTPN12, PTPN7, PUDP,
PYGB, RAB11A, RAB11B, RAB14, RAB1A, RAB27B, RAB31, RAB32, RAB37, RAB3GAP2, RAB4B, RAB6A, RABEP1, RALA, RALBP1, RAN, RANGRF, RAP1A, RAP1B, RAP2B, RAPGEF2, RARS1, RASA3, RBM8A, RC3H2,
RCHY1, REPS1, RETREG2, RGS18, RHCE, RHOA, RPL26, RPN2, RPS14, RSL24D1, RSU1, RTN1, RUNX1, RUNX1T1, RUVBL1, RUVBL2, S100A4, S100A6, SAMHD1, SBDS, SCAMP2, SCARF1, SCFD1, SCO2, SCRN1,
SEBOX, SEC13, SEC22B, SELP, SEMA4D, SEPTIN11, SEPTIN2, SEPTIN5, SEPTIN6, SERPINA1, SERPINB1, SERPINB2, SERPINC1, SH3GL1, SHANK3, SHC2, SIGLEC1, SIGLEC14, SIRPA, SKIC2, SKP1, SLA, SLAMF7, SLC18A2, SLC39A7,
SLC66A1, SLC6A4, SLC9A1, SMS, SNAP23, SNORA29, SNTB1, SNX17, SNX3, SOAT1, SORD, SORT1, SPN, SPTB, SPTBN1, SRC, SRGAP3, SRP19, SRP68, STARD3NL, STIM1, STK10, STK39, STOM, STX7,
STXBP5, SUGT1, SULT1A3, SULT1A4, SUSD1, SVIL, SYAP1, SYK, SYNRG, SYTL4, TAGLN2, TAOK1, TBC1D5, TBXA2R, TBXAS1, TC2N, TCIRG1, TFE3, TGFB1, THBS1, TIMP1, TJAP1, TJP2, TKT, TLN1,
TLR5, TM4SF19, TM9SF4, TMBIM1, TMEM109, TMEM176B, TMEM245, TMEM258, TMEM40, TMSB15A, TMX1, TNFSF13B, TNIK, TNIP3, TNS1, TOMM70, TOR2A, TPM3, TPM4, TREM1, TREML1, TRIP10, TRMT11, TRPC6, TSC1,
TSC22D4, TST, TTR, TUBA4A, TUBB1, TUFM, TXN, TXNL1, TYROBP, UBA7, UBASH3B, UBE2G1, UBE2K, UBE2V2, UBE4A, USE1, USP24, UTY, VAMP3, VAPB, VASP, VCL, VCP, VDAC1, VDAC2,
VMO1, VPS29, VPS45, VPS4B, VSTM1, VWF, WAS, WDR1, YARS1, YWHAB, YWHAE, YWHAG, YWHAH, YWHAQ, YWHAZ, ZC3HAV1, ZDHHC8, ZFPM1, ZNF185, ZNF688, ZNF785, ZW10, ZYX
